Set: methylation
Species: Homo sapiens
Database: Enrichr library Enrichr Users Contributed Lists 2020
Set type: gene lists contributed by users
Resource: https://maayanlab.cloud/Enrichr

Genes (906):
A4GALT, AACS, AASDH, ABCA7, ABCG1, ABHD3, ABHD5, ABLIM2, ABO, ACADM, ACAP2, ACAP3, ACSL3, ACSM3, ACTN4, ADAM33, ADAM5, ADAMTS5, ADCY6, ADD1, ADRB1, AFF3, AGPAT5, AHCY, AK1,
AKR1D1, ALDH18A1, ALDH3A2, ALS2CL, ALX3, AMDHD2, AMIGO2, ANAPC16, ANKFN1, ANKMY2, ANKZF1, ANO10, ANXA11, AP1G2, AP2M1, AP3S1, APOA2, APPL1, AQR, ARFGAP1, ARFGAP2, ARFRP1, ARHGAP19, ARHGAP42, ARHGEF3,
ARID3A, ARID4B, ARIH1, ARL16, ARRDC2, ASCC1, ASPDH, ASPH, ASPSCR1, ASXL3, ATAD5, ATF5, ATG12, ATG9A, ATRNL1, AVPI1, B4GALNT4, BAD, BAIAP3, BBS1, BCL6B, BCLAF1, BCS1L, BDP1, BFSP1,
BICD1, BIK, BLOC1S1, BMPR2, BOLL, BPHL, BRPF3, BSCL2, BTBD2, BTBD9, BUB1B-PAK6, C1QTNF9, C1QTNF9B, C6, CABP7, CACNA1C, CACNG2, CACNG5, CALCA, CALCOCO1, CALCR, CALR, CAMK2B, CAPN12, CAPN6,
CARM1, CBFA2T3, CBLN3, CBR3, CBX4, CC2D2A, CCDC110, CCDC148, CCDC51, CCDC7, CCL8, CCNE2, CCNF, CCNO, CD151, CD164, CD81, CDC14B, CDC14C, CDH16, CDK1, CDK11A, CDK11B, CDK18, CDK5R2,
CDK5RAP2, CDKN2AIP, CDON, CDR2L, CEBPB, CENPN, CENPT, CEP57, CETN2, CFI, CGB1, CGB2, CGB3, CGB5, CGB7, CGB8, CHCHD3, CHCHD4, CHDH, CHRNA10, CHRNB1, CHST11, CHST13, CIAPIN1, CKLF,
CLASP1, CLASP2, CLCA1, CLDN20, CLIC4, CLN3, CLPP, CMPK1, CNNM1, CNNM4, CNTLN, CNTN4, COBLL1, COG8, COL9A3, COQ9, CORO2A, CPLX2, CREB3, CRELD1, CRHR1, CRKL, CRY1, CRYGB, CRYZL1,
CSNK1A1, CTF1, CTPS2, CTSF, CTTNBP2NL, CUEDC1, CXCR3, CYB561D2, CYC1, CYP26B1, CYP2W1, D2HGDH, DACH2, DCDC2B, DCUN1D2, DDA1, DDI1, DDN, DDO, DDT, DDTL, DDX17, DECR1, DERL2, DGKK,
DGKZ, DHRS7C, DHX34, DKC1, DKK2, DKK3, DLG3, DLK2, DMRTA2, DMRTB1, DMXL1, DNAJB8, DNAJC16, DNAJC4, DNAJC6, DND1, DNMT3B, DOCK11, DOCK9, DOK6, DPEP2, DPM2, DPYSL2, DSE, DSP,
DZIP1L, E2F6, E4F1, EDC3, EEF1B2, EFNA5, EGLN3, EGR1, EIF1B, EIF3F, EIF4E, ELF1, EME2, EMID1, EMILIN3, EML5, ENHO, ENPP6, ENTPD7, EPHX4, ERGIC1, ESPNL, ESR2, ETFB, ETV4,
EVI5L, EVL, EXTL1, EYA4, EZH2, FA2H, FABP1, FABP4, FADD, FAM135A, FAM170A, FAM76B, FASTKD5, FBLL1, FBN1, FBXL19, FBXO21, FBXO47, FCRLA, FERMT1, FETUB, FGF16, FMO5, FN3KRP, FNDC3B,
FOSL2, FOXL2, FSCN2, FSCN3, FSTL4, FXYD7, GABARAP, GABRA1, GALNTL6, GATC, GBA2, GCLM, GDPD5, GGPS1, GINS4, GJA5, GJA8, GJD3, GLB1, GLB1L, GLI1, GLS, GLT8D1, GLTP, GMPPA,
GNA11, GNG3, GNG4, GNG8, GOLGA2, GOLGA3, GOPC, GPATCH2, GPATCH4, GPC3, GPLD1, GPR135, GPR137, GPR151, GPR34, GPR37L1, GPR68, GPR83, GPX5, GRAMD1B, GRB14, GREM1, GRHL3, GRM1, GRM4,
GSC2, GSTM2, GSTT2, GSTT2B, GZMM, HABP2, HAUS3, HCRTR1, HDAC10, HDAC7, HEATR5A, HELLS, HERC6, HES7, HEYL, HGS, HIC1, HMX2, HOXA10, HOXA2, HOXD10, HS3ST5, HS3ST6, HSD17B1, HSD17B4,
HSH2D, HSPA13, HSPB6, HSPH1, HTR6, HTRA3, ID2, IER3IP1, IFRD1, IGF1R, IHH, IL17RB, IL17RE, IL1B, ILK, INO80B, INSC, IP6K1, IPMK, IPO5, IQCC, ISLR2, ITGA2B, ITGAM, ITGB1,
ITIH2, ITSN1, ITSN2, JMJD8, JOSD2, JPH3, KBTBD7, KCNF1, KCNIP3, KCNJ1, KCNK9, KCNMB4, KCNQ4, KCTD21, KHNYN, KHSRP, KIF1B, KIF2A, KLF16, KLHDC3, KLHDC9, KLHL15, KLHL20, KLHL30, KLHL31,
KRABD3, KRTAP10-1, KRTAP10-10, KRTAP10-11, KRTAP10-12, KRTAP10-2, KRTAP10-3, KRTAP10-4, KRTAP10-5, KRTAP10-6, KRTAP10-8, KRTAP10-9, KRTAP3-1, KRTAP5-10, KRTAP5-2, KRTAP5-7, LACTB, LAT, LCA5L, LCOR, LCORL, LHB, LIMK1, LIN28A, LIN37,
LINC02210-CRHR1, LIPG, LMBR1L, LMF1, LMNB1, LMO2, LNX1, LPAR1, LPAR2, LRAT, LRP2, LRP3, LRRC1, LRRC45, LRRC47, LRRC52, LRRC8A, LRTM1, LSR, LTA4H, LY6H, LYST, MADD, MAFA, MAGI3,
MAP3K10, MAP3K3, MAP4K2, MBNL3, MBTD1, MCF2L, MCM5, MDGA2, MEA1, MED23, MEIS3, MEIS3P1, MEIS3P2, MEPE, MFHAS1, MFSD6L, MICOS10-NBL1, MIR136, MIR432, MIS12, MPHOSPH9, MPND, MPST, MRAP, MRPL1,
MRPL12, MRPS34, MS4A3, MSH2, MSL1, MSL3, MTHFR, MTMR3, MTX1, MUC5B, MYBPH, MYH7, MYLK4, MYO1C, MYO5A, MYOM1, NAA10, NAA20, NAE1, NANS, NAPEPLD, NBL1, NDUFS1, NEDD4, NEDD9,
NEK2, NEU2, NFATC2IP, NFE2, NFE2L3, NFKB2, NFYA, NIN, NIP7, NIPAL3, NKIRAS2, NKTR, NKX2-6, NMB, NME3, NMI, NONO, NOP2, NOXA1, NPRL2, NPTX2, NR4A3, NSDHL, NUDT18, NUP210L,
NUP62, NUSAP1, OAS3, OCLN, ODF2, OGFOD2, OGFR, OIP5, OPN1SW, ORC3, OSM, OSTF1, OTUB2, OTUD1, OVOL1, OXTR, P2RX7, P4HB, PAK6, PANX2, PARL, PARP12, PARP6, PAX3, PAX5,
PCBP1, PCCB, PCDHGA2, PCDHGB2, PCDHGB7, PCLO, PCSK4, PDCD10, PDE4DIP, PDIK1L, PDLIM1, PDLIM2, PDX1, PDXP, PDZRN3, PELO, PFKFB3, PGA3, PGA4, PGA5, PGD, PGK2, PGM5, PHACTR3, PHACTR4,
PHF12, PHF19, PHYHIPL, PIK3C2G, PIK3R1, PIK3R2, PIP4K2A, PISD, PITPNC1, PITPNM1, PIWIL4, PKIB, PKP4, PLA2R1, PLAT, PLCD4, PLEKHA3, PLEKHB1, PLEKHH2, PLS1, PLTP, PMAIP1, PNPLA8, PODXL2, POFUT3,
POFUT4, POLI, POLN, POLR2B, POU5F1, POU5F1B, PPIL6, PPM1N, PPP2CA, PPP4R1, PRCP, PRDM13, PRDM8, PRICKLE2, PRKCE, PRKCZ, PRM3, PRMT6, PSAP, PSMA7, PSMB2, PSMD5, PSPC1, PTER, PTF1A,
PTGFR, PTH2, PTP4A3, PTPN21, PTPN7, PTPN9, PUS1, PUSL1, PWWP2B, PXDN, PYCR1, QRFP, QTRT1, R3HDM2, RAB34, RAB43, RAB4A, RAB4B, RAC1, RAD52, RANBP2, RAPH1, RARG, RARS2, RASSF3,
RAVER1, RBBP4, RBM15, RBM38, RBM44, RBM46, RBMX2, RBP3, RCAN1, RCBTB1, RCN2, REEP6, RFX8, RGL1, RGP1, RGS19, RGS5, RIOK3, RNF182, RNF185, RNF207, RNF38, RNF44, RNF8, RPL13A,
RPL39, RPRD1A, RPS12, RPS3A, RPS5, RPS6KA5, RPUSD3, RSPH6A, RTL1, RTN2, RTN4R, RXRB, RXRG, SACK1G, SATB1, SCAND1, SCHIP1, SDAD1, SDF2, SEC14L1, SEC31B, SEMA3C, SENP1, SERINC2, SERINC5,
SERPINB9, SERPINI1, SETD4, SFTPC, SGPP1, SH2B1, SH3BP1, SH3GL1, SHANK2, SHC3, SHMT1, SIN3A, SIPA1L1, SIPA1L2, SKOR1, SKOR2, SLAIN2, SLC15A1, SLC15A4, SLC22A14, SLC22A4, SLC24A2, SLC25A17, SLC25A31, SLC25A42,
SLC31A2, SLC35C1, SLC37A2, SLC39A5, SLC39A7, SLC40A1, SLC45A4, SLC5A6, SLC6A13, SLC6A19, SLC7A14, SLC7A5, SLC9A8, SLC9D1, SLCO2A1, SLIT2, SMAD4, SMAD7, SMCHD1, SMG7, SMN1, SMN2, SMPD1, SMUG1, SNAPC1,
SNRPA, SNX13, SOCS6, SOX10, SOX12, SOX9, SPAG7, SPAST, SPATA17, SPC25, SPCS1, SPIN1, SPRY2, SRSF3, SS18L1, SST, STARD3NL, STARD6, STAU1, STK11, STRADA, STRN, SUCLG1, SULF2, SUPT16H,
SUPT6H, SV2A, SYCP2, SYNE1, SYTL1, SYTL3, TAAR6, TAB2, TAF7, TAF9B, TBX1, TBX21, TCEA1, TCEANC, TCERG1L, TCF15, TCHP, TDRD3, TEAD1, TEAD3, TECPR1, TEK, TEKT1, TEKT4, TFDP2,
TFG, TFPI2, THBS3, THRB, TIMD4, TIMM22, TK2, TLE1, TLN1, TLX3, TM2D3, TMCC1, TMEM109, TMEM119, TMEM131, TMEM150A, TMEM177, TMEM208, TMEM43, TMEM63B, TMF1, TMIE, TMOD4, TMPO, TMX1,
TNFRSF14, TNNT3, TNPO1, TOR1AIP1, TOR1AIP2, TRH, TRIM10, TRIM25, TRIM31, TRIM65, TRIM66, TRIOBP, TRPV6, TSLIG1, TSPAN33, TSSC4, TST, TTBK2, TTC17, TUBA8, TUBG1, TUBGCP4, TUG1, UAP1L1, UBE2B,
UBE2J1, UBE2W, UBOX5, UBQLN4, UBTF, UEVLD, ULBP1, ULBP2, ULBP3, URB1, USH1C, USH2A, USP2, USP35, USP37, USP9Y, UTP18, UTP3, UTY, VAPA, VASN, VDAC1, VGLL3, VPS13A, VTA1,
WBP4, WDR72, WDR82, WDR86, WNT8A, WSB1, XAB2, XPR1, XRCC5, XRN2, YARS2, YIPF6, YKT6, YPEL2, YPEL5, ZBBX, ZBTB46, ZC3H3, ZC3H4, ZC3H7A, ZCCHC10, ZFAND1, ZFP41, ZFP82, ZGPAT,
ZHX1, ZIC2, ZIC3, ZMIZ2, ZMYM2, ZSCAN29
